Phenotype: ventral midline
Species: Drosophila melanogaster
Database: FlyBase phenotype annotations (phenotypic class, or the anatomical structure affected)

Genes whose perturbation gives this phenotype (1):
- Hem (HEM-protein): Hem<unspecified> PMID:10766742
